Organism: Homo sapiens
Source: Probes & Drugs

Targets (27):
- ALDH1A1 (aldehyde dehydrogenase 1 family member A1): biochemical pActivity 5.3
- ALOX12 (arachidonate 12-lipoxygenase, 12S type): biochemical pActivity 4.85
- BLM (BLM RecQ like helicase): biochemical pActivity 4.65
- CCR6 (C-C motif chemokine receptor 6): biochemical pActivity 4.82
- CFTR (CF transmembrane conductance regulator): biochemical pActivity 4.64
- FBXO3 (F-box protein 3): biochemical pActivity 6.1
- FFP: biochemical pActivity 5.45
- GOPC (golgi associated PDZ and coiled-coil motif containing): biochemical pActivity 4.64
- HKDC1 (hexokinase domain containing 1): biochemical pActivity 5.58
- HPGD (15-hydroxyprostaglandin dehydrogenase): biochemical pActivity 5.8
- HTT (huntingtin): biochemical pActivity 5.45
- KDM4E (lysine demethylase 4E): biochemical pActivity 5.45
- KMT2A (lysine methyltransferase 2A): biochemical pActivity 4.4
- L3MBTL1 (L3MBTL histone methyl-lysine binding protein 1): biochemical pActivity 4.45
- LMNA (lamin A/C): biochemical pActivity 5.35
- MAPK1 (mitogen-activated protein kinase 1): biochemical pActivity 4.55
- MAPT (microtubule associated protein tau): biochemical pActivity 5.2
- MCL1 (MCL1 apoptosis regulator, BCL2 family member): biochemical pActivity 5.23
- MEN1 (menin 1): biochemical pActivity 4.4
- NPSR1 (neuropeptide S receptor 1): biochemical pActivity 5.0
- PHKA2 (phosphorylase kinase regulatory subunit alpha 2): biochemical pActivity 5.1
- PKM (pyruvate kinase M1/2): biochemical pActivity 4.45
- PTBP1 (polypyrimidine tract binding protein 1): biochemical pActivity 4.55
- RECQL (RecQ like helicase): biochemical pActivity 4.4
- RORC (RAR related orphan receptor C): biochemical pActivity 5.05
- TGR: biochemical pActivity 6.5
- THRB (thyroid hormone receptor beta): biochemical pActivity 4.7

Compound: PD229162
